Organism: Rattus norvegicus
Source: Gene Ontology annotations
Aspect: biological process
Evidence codes: IEA electronic annotation; IMP mutant phenotype; ISO sequence orthology

Genes annotated directly (4):
- Dmd (dystrophin): involved in, IEA; ISO
- Kcnd2 (potassium voltage-gated channel subfamily D member 2): involved in, IMP PMID:9058605
- Kcnj2 (potassium inwardly-rectifying channel, subfamily J, member 2): acts upstream of or within, ISO
- Pkp2 (plakophilin 2): involved in, IMP PMID:19661460

Further genes annotated to more specific terms (38):
- Ank2 (ankyrin 2)
- Ank3 (ankyrin 3)
- Cacna1c (calcium voltage-gated channel subunit alpha1 C)
- Cacna1d (calcium voltage-gated channel subunit alpha1 D)
- Cacna1g (calcium voltage-gated channel subunit alpha1 G)
- Cacna2d1 (calcium voltage-gated channel auxiliary subunit alpha2delta 1)
- Cacnb2 (calcium voltage-gated channel auxiliary subunit beta 2)
- Camk2d (calcium/calmodulin-dependent protein kinase II delta)
- Cav3 (caveolin 3)
- Dlg1 (discs large MAGUK scaffold protein 1)
- Gja5 (gap junction protein, alpha 5)
- Gpd1l (glycerol-3-phosphate dehydrogenase 1 like)
- Hcn4 (hyperpolarization activated cyclic nucleotide-gated potassium channel 4)
- Kcna5 (potassium voltage-gated channel subfamily A member 5)
- Kcnd3 (potassium voltage-gated channel subfamily D member 3)
- Kcne1 (potassium voltage-gated channel subfamily E regulatory subunit 1)
- Kcne2 (potassium voltage-gated channel subfamily E regulatory subunit 2)
- Kcne3 (potassium voltage-gated channel subfamily E regulatory subunit 3)
- Kcne4 (potassium voltage-gated channel subfamily E regulatory subunit 4)
- Kcne5 (potassium voltage-gated channel subfamily E regulatory subunit 5)
- Kcnh2 (potassium voltage-gated channel subfamily H member 2)
- Kcnh6 (potassium voltage-gated channel subfamily H member 6)
- Kcnj5 (potassium inwardly-rectifying channel, subfamily J, member 5)
- Kcnj8 (potassium inwardly-rectifying channel, subfamily J, member 8)
- Kcnn2 (potassium calcium-activated channel subfamily N member 2)
- Kcnq1 (potassium voltage-gated channel subfamily Q member 1)
- Nup155 (nucleoporin 155)
- Ryr2 (ryanodine receptor 2)
- Scn10a (sodium voltage-gated channel alpha subunit 10)
- Scn1a (sodium voltage-gated channel alpha subunit 1)
- Scn1b (sodium voltage-gated channel beta subunit 1)
- Scn2b (sodium voltage-gated channel beta subunit 2)
- Scn3b (sodium voltage-gated channel beta subunit 3)
- Scn4b (sodium voltage-gated channel beta subunit 4)
- Scn5a (sodium voltage-gated channel alpha subunit 5)
- Snta1 (syntrophin, alpha 1)
- Sptbn4 (spectrin, beta, non-erythrocytic 4)
- Trpm4 (transient receptor potential cation channel, subfamily M, member 4)

GO term: cardiac muscle cell action potential
An action potential that occurs in a cardiac muscle cell.
Identifier: GO:0086001
Parent terms: is a action potential
Child terms with annotated genes: cardiac muscle cell action potential involved in contraction (33); membrane depolarization during cardiac muscle cell action potential (16); membrane repolarization during cardiac muscle cell action potential (16); SA node cell action potential (8); AV node cell action potential (7); Purkinje myocyte action potential (3); bundle of His cell action potential (5)
